# Neutropenia

Organism: Homo sapiens
Source: Enrichr library Jensen DISEASES
Set type: genes associated with a disease
Resource: http://diseases.jensenlab.org/

Genes (72):
JPT1 KDR ERBB2 CSF2 CSF3R CLIC1 KIT SLC35A2 PPP4C G6PC3 KITLG IL11 CSF3 TRPV2 NKX6-2 ERCC2 PTS GFI1 AP3B1 THPO CYP3A4 UGT1A6 G6PC1 TET2 HRAS
SLC13A5 DPYD EPO PSMG2 NUDT16 FCGR3A PLK1 PDGFRB ABCC2 EGFR VPS45 FLT3 CPLANE1 DLL1 PSEN1 ERCC1 VEGFA SBDS CD33 KBTBD11 WWOX AURKB MAPK8IP2 UGT1A1 VPS13B
NDUFS4 CD177 USB1 IL3 KRAS UGT1A7 DSTN TRIM37 TYMS WAS ABCB1 COL8A2 CD34 HAX1 TAFAZZIN MPO KLK3 SLC13A2 B3GAT1 ELANE FCGR3B TOP1
